GO0003705 rna polymerase ii distal enhancer sequence specific dna binding transcription factor activity
Homo sapiens, miEAA, miRWalk GO mature

microRNAs (137):
- hsa-let-7a-5p
- hsa-let-7b-5p
- hsa-let-7c-5p
- hsa-let-7e-5p
- hsa-let-7f-5p
- hsa-miR-1-3p
- hsa-miR-100-5p
- hsa-miR-101-3p
- hsa-miR-103a-3p
- hsa-miR-106b-3p
- hsa-miR-106b-5p
- hsa-miR-107
- hsa-miR-10a-5p
- hsa-miR-122-5p
- hsa-miR-1226-3p
- hsa-miR-1229-3p
- hsa-miR-1236-3p
- hsa-miR-124-3p
- hsa-miR-125b-5p
- hsa-miR-128-3p
- hsa-miR-130b-3p
- hsa-miR-132-3p
- hsa-miR-134-5p
- hsa-miR-138-5p
- hsa-miR-140-5p
- hsa-miR-145-5p
- hsa-miR-146a-5p
- hsa-miR-148b-3p
- hsa-miR-149-5p
- hsa-miR-153-3p
- hsa-miR-155-5p
- hsa-miR-15a-5p
- hsa-miR-15b-5p
- hsa-miR-16-5p
- hsa-miR-181a-5p
- hsa-miR-181b-5p
- hsa-miR-181c-5p
- hsa-miR-181d-5p
- hsa-miR-182-5p
- hsa-miR-183-5p
- hsa-miR-186-5p
- hsa-miR-188-5p
- hsa-miR-18a-3p
- hsa-miR-18a-5p
- hsa-miR-192-5p
- hsa-miR-193a-5p
- hsa-miR-193b-3p
- hsa-miR-196a-5p
- hsa-miR-197-3p
- hsa-miR-199a-5p
- hsa-miR-199b-5p
- hsa-miR-19b-3p
- hsa-miR-200a-3p
- hsa-miR-200b-3p
- hsa-miR-203a-3p
- hsa-miR-204-5p
- hsa-miR-20a-5p
- hsa-miR-20b-5p
- hsa-miR-21-5p
- hsa-miR-215-5p
- hsa-miR-218-5p
- hsa-miR-22-3p
- hsa-miR-221-3p
- hsa-miR-222-3p
- hsa-miR-223-3p
- hsa-miR-23a-3p
- hsa-miR-23a-5p
- hsa-miR-24-3p
- hsa-miR-26a-5p
- hsa-miR-26b-5p
- hsa-miR-27a-3p
- hsa-miR-296-3p
- hsa-miR-29c-3p
- hsa-miR-30a-3p
- hsa-miR-30a-5p
- hsa-miR-30b-5p
- hsa-miR-30e-5p
- hsa-mir-31
- hsa-miR-31-5p
- hsa-miR-32-5p
- hsa-miR-320a-3p
- hsa-miR-324-3p
- hsa-miR-324-5p
- hsa-miR-326
- hsa-miR-331-3p
- hsa-miR-335-5p
- hsa-miR-339-5p
- hsa-miR-33a-5p
- hsa-miR-340-5p
- hsa-miR-342-3p
- hsa-miR-346
- hsa-miR-34a-5p
- hsa-miR-34b-5p
- hsa-miR-34c-5p
- hsa-miR-362-3p
- hsa-miR-373-3p
- hsa-miR-374b-5p
- hsa-miR-375-3p
- hsa-miR-378a-3p
- hsa-miR-421
- hsa-miR-423-3p
- hsa-miR-423-5p
- hsa-miR-424-5p
- hsa-miR-425-5p
- hsa-miR-449a
- hsa-miR-454-3p
- hsa-miR-484
- hsa-miR-495-3p
- hsa-miR-499a-5p
- hsa-miR-500a-5p
- hsa-miR-519c-3p
- hsa-miR-532-5p
- hsa-miR-545-3p
- hsa-miR-569
- hsa-miR-574-5p
- hsa-miR-590-3p
- hsa-miR-615-3p
- hsa-miR-625-5p
- hsa-miR-629-5p
- hsa-miR-630
- hsa-miR-7-5p
- hsa-miR-744-5p
- hsa-miR-760
- hsa-miR-765
- hsa-miR-766-3p
- hsa-miR-769-5p
- hsa-miR-877-3p
- hsa-miR-877-5p
- hsa-miR-9-5p
- hsa-miR-92a-3p
- hsa-miR-92b-3p
- hsa-miR-93-3p
- hsa-miR-93-5p
- hsa-miR-940
- hsa-miR-941
- hsa-miR-96-5p
- hsa-miR-98-5p
